# pronucleus (GO:0045120)

Organism: Caenorhabditis elegans
Source: WormEnrichr library Coexpression Predicted GO Cellular Component 2018
Set type: genes predicted for the term from their co-expression with genes already linked to it

Genes (90):
act-2, ani-1, aptf-3, bub-3, cdc-25.1, cdk-1, ced-3, chl-1, cpb-3, ctf-4, cye-1, cyk-4, drp-1, drsh-1, dsb-2, dscc-1, dsh-2, efl-1, exo-3, F52B5.2, fzy-1, gla-3, gld-3, glp-1, gpd-1,
gpd-4, hat-1, hcf-1, hcp-1, hcp-4, hira-1, hrde-1, hsr-9, icp-1, ifet-1, ima-2, imb-2, imb-3, isw-1, lex-1, lin-54, mcm-2, mcm-3, mcm-4, meg-1, meg-2, meg-3, meg-4, mes-1, mex-1,
mex-5, mlh-1, mre-11, nasp-2, npp-10, ntl-2.2, orc-1, pcn-1, pig-1, plk-1, pold-1, pole-1, polh-1, puf-5, rad-51, rcor-1, rde-3, rga-3, rme-2, rnp-8, rpa-1, scc-1, sep-1, snpc-1.2, spd-2,
sumv-1, swsn-2.2, T19H12.2, tba-1, tba-2, tbb-1, tbc-2, tim-1, ubq-1, usip-1, wago-1, wdr-5.3, wee-1.3, zen-4, zyg-12
